Gene list: NCI-H747
Species: Homo sapiens
Database: Harmonizome dataset COSMIC Cell Line Gene CNV Profiles
Description: disease: colorectal adenocarcinoma (Cell Line Ontology, CLO_0008114)
Set type: cell line
Association: gene-cell line associations by copy number variation of gene across cell lines
Measurement: copy number variation by microarray

Low copy number (5):
GADL1, TGFBR2, PSG6, PSG4, LOC284344
